Organism: Homo sapiens
Source: miEAA, GO Annotations indirect mature

microRNAs (28):
- hsa-miR-182-5p
- hsa-miR-185-5p
- hsa-miR-190a-3p
- hsa-miR-218-5p
- hsa-miR-297
- hsa-miR-3149
- hsa-miR-340-5p
- hsa-miR-362-5p
- hsa-miR-3924
- hsa-miR-4306
- hsa-miR-4307
- hsa-miR-4428
- hsa-miR-4444
- hsa-miR-4644
- hsa-miR-500b-5p
- hsa-miR-501-5p
- hsa-miR-5011-5p
- hsa-miR-548u
- hsa-miR-567
- hsa-miR-571
- hsa-miR-6077
- hsa-miR-6079
- hsa-miR-675-3p
- hsa-miR-7-5p
- hsa-miR-7161-5p
- hsa-miR-8068
- hsa-miR-8087
- hsa-miR-99b-5p

microRNA set: neuron recognition (GO:0008038)
